Organism: Homo sapiens
Source: Harmonizome dataset COMPARTMENTS Curated Protein Localization Evidence Scores 2025
Set type: cellular component
Association: protein-cellular component associations by integrating evidence from manual literature curation
Measurement: association by literature curation

Genes (57):
MB, ATP2A3, S100A1, TSPAN32, GSN, SYNE2, KLHL41, STIM1, CLEC18B, CCDC78, GSTM2, CMYA5, ASPH, DMPK, FSD2, THBS1, ATP2A2, RTN2, NANOS1, THBS4, SPOCK1, STRIT1, TMEM38B, RYR3, SRI,
TMEM38A, ATP2A1, RYR2, SLN, TMEM109, MRLN, DHRS7C, BAG5, CASQ1, CHERP, SLC30A7, HRC, ITPR2, AKAP6, PLN, FKBP1B, FKBP1C, ITPR1, ITPR3, FKBP1A, JSRP1, ANK3, HAX1, TRDN, JPH4,
NOS1AP, JPH1, JPH3, JPH2, PLEC, CASQ2, RYR1

Gene set: Sarcoplasm
The cytoplasm of a muscle cell; includes the sarcoplasmic reticulum. (Gene Ontology, GO_0016528)
Link: http://amigo.geneontology.org/amigo/term/GO:0016528
